Organism: Homo sapiens
Source: Harmonizome dataset NURSA Protein Complexes
Set type: protein complex
Association: protein-protein complex associations by identification of protein in complex recovered using IP-MS
Measurement: protein complex by immuno-precipitation followed by mass spectrometry

Genes (30):
ACTG1, B3GLCT, CASP7, CLTC, DARS1, DCD, DDX17, DPYSL2, DPYSL3, DSP, FLNA, HNRNPU, HSPA1B, HSPA2, HSPA5, HSPA6, HSPA8, IARS1, LMNA, PRPF40A, RPL7, SCN2A, TOP2A, TUBA3E, TUBB,
TUBB2A, TUBB4B, TUBB6, UBQLN1, UBQLN4

Gene set: EPI-1006-1 (CASP8)
